Relations of Homo sapiens MAB21L2 in curated interaction databases, through Pathway Commons

MAB21L2 interacts with ABCF2 (IntAct/BioGRID) [PMID 30833792]; ABI1 (IntAct/BioGRID) [PMID 32296183]; AIMP1 (IntAct/BioGRID) [PMID 30833792]; AP1S2 (IntAct/BioGRID) [PMID 32296183]; AP2A2 (IntAct/BioGRID) [PMID 30833792]; AP2M1 (IntAct/BioGRID) [PMID 30833792]; APP (BioGRID) [PMID 21832049]; ARID5A (IntAct/BioGRID) [PMID 32296183]; BASP1 (IntAct/BioGRID) [PMID 30833792]; CAPRIN1 (IntAct/BioGRID) [PMID 30833792]; CAVIN1 (IntAct/BioGRID) [PMID 30833792]; CCDC102B (IntAct/BioGRID) [PMID 25416956]; CCDC124 (IntAct/BioGRID) [PMID 30833792]; CCDC50 (BioGRID) [PMID 33961781]; CD44 (IntAct/BioGRID) [PMID 30833792]; CDC20 (BioGRID) [PMID 33961781]; CDC5L (IntAct/BioGRID) [PMID 30833792]; CEP70 (IntAct/BioGRID) [PMID 32296183]; CFL2 (IntAct/BioGRID) [PMID 30833792]; CHD4 (IntAct/BioGRID) [PMID 30833792]; CLINT1 (IntAct/BioGRID) [PMID 30833792]; CLTA (IntAct/BioGRID) [PMID 30833792]; CLTCL1 (IntAct/BioGRID) [PMID 30833792]; COIL (BioGRID) [PMID 33961781]; CORO1B (IntAct/BioGRID) [PMID 30833792].
MAB21L2 interacts with CREB1 (BioGRID) [PMID 33961781]; CTNNA2 (IntAct/BioGRID) [PMID 30833792]; DCTN2 (IntAct/BioGRID) [PMID 30833792]; DDRGK1 (BioGRID) [PMID 33961781]; DDX46 (IntAct/BioGRID) [PMID 30833792]; DDX56 (IntAct/BioGRID) [PMID 30833792]; DDX6 (IntAct/BioGRID) [PMID 30833792]; DECR1 (IntAct/BioGRID) [PMID 30833792]; DHX16 (BioGRID) [PMID 33961781]; DHX29 (IntAct/BioGRID) [PMID 30833792]; EDF1 (IntAct/BioGRID) [PMID 30833792]; EDRF1 (IntAct/BioGRID) [PMID 26186194, 28514442, 33961781]; EEF1E1 (IntAct/BioGRID) [PMID 30833792]; EIF2S1 (IntAct/BioGRID) [PMID 30833792]; EIF2S3 (IntAct/BioGRID) [PMID 30833792]; EIF3A (IntAct/BioGRID) [PMID 30833792]; EIF3C (IntAct/BioGRID) [PMID 30833792]; EPN1 (IntAct/BioGRID) [PMID 30833792]; ESYT1 (IntAct/BioGRID) [PMID 30833792]; FARSB (IntAct/BioGRID) [PMID 30833792]; FCHO2 (IntAct/BioGRID) [PMID 30833792]; G3BP1 (IntAct/BioGRID) [PMID 30833792]; G3BP2 (IntAct/BioGRID) [PMID 30833792]; GAK (IntAct/BioGRID) [PMID 30833792]; GIGYF2 (BioGRID) [PMID 33961781].
MAB21L2 interacts with GNAS (IntAct/BioGRID) [PMID 30833792]; GOLGA2 (IntAct/BioGRID) [PMID 25416956]; GOLGA6L9 (IntAct/BioGRID) [PMID 32296183]; GTF2I (IntAct/BioGRID) [PMID 30833792]; GTSE1 (IntAct/BioGRID) [PMID 30833792]; HIP1 (IntAct/BioGRID) [PMID 30833792]; HNRNPD (IntAct/BioGRID) [PMID 30833792]; IKBIP (BioGRID) [PMID 33961781]; INA (IntAct/BioGRID) [PMID 26186194, 28514442, 33961781]; IST1 (BioGRID) [PMID 33961781]; IWS1 (IntAct/BioGRID) [PMID 30833792]; JMY (IntAct/BioGRID) [PMID 30833792]; KARS1 (IntAct/BioGRID) [PMID 30833792]; KCTD10 (IntAct/BioGRID) [PMID 28514442]; KLC2 (BioGRID) [PMID 33961781]; KRT31 (IntAct/BioGRID) [PMID 32296183]; KRT34 (IntAct/BioGRID) [PMID 32296183]; KRT40 (IntAct/BioGRID) [PMID 25416956]; LIFR (IntAct/BioGRID) [PMID 30833792]; LIMCH1 (IntAct/BioGRID) [PMID 30833792]; LMO7 (IntAct/BioGRID) [PMID 30833792]; MAP2K1 (BioGRID) [PMID 33961781]; MARK3 (IntAct/BioGRID) [PMID 30833792]; MCM5 (IntAct/BioGRID) [PMID 30833792]; MEIS1 (IntAct/BioGRID) [PMID 26186194, 28514442, 33961781].
MAB21L2 interacts with MEIS2 (IntAct/BioGRID) [PMID 26186194, 28514442, 33961781]; MEOX2 (BioGRID) [PMID 32296183]; MIEF1 (IntAct/BioGRID) [PMID 26186194, 28514442, 33961781]; MTHFD2 (IntAct/BioGRID) [PMID 30833792]; MYO1E (IntAct/BioGRID) [PMID 30833792]; NACA (IntAct/BioGRID) [PMID 30833792]; NEXN (IntAct/BioGRID) [PMID 30833792]; NONO (IntAct/BioGRID) [PMID 30833792]; NPM3 (IntAct/BioGRID) [PMID 30833792]; NR4A1 (BioGRID) [PMID 21988832]; NSUN2 (IntAct/BioGRID) [PMID 30833792]; NUDT21 (IntAct/BioGRID) [PMID 30833792]; NUP155 (IntAct/BioGRID) [PMID 30833792]; NUP35 (BioGRID) [PMID 33961781]; PA2G4 (IntAct/BioGRID) [PMID 30833792]; PACSIN3 (IntAct/BioGRID) [PMID 30833792]; PAWR (IntAct/BioGRID) [PMID 30833792]; PBX1 (IntAct/BioGRID) [PMID 26186194, 28514442, 33961781]; PBX2 (IntAct/BioGRID) [PMID 26186194, 28514442, 33961781]; PBX3 (IntAct/BioGRID) [PMID 26186194, 28514442, 33961781]; PDAP1 (IntAct/BioGRID) [PMID 30833792]; PNMA1 (IntAct/BioGRID) [PMID 21516116, 25416956]; POLDIP3 (BioGRID) [PMID 33961781]; PPFIBP1 (BioGRID) [PMID 33961781]; PRKCA (IntAct/BioGRID) [PMID 30833792].
MAB21L2 interacts with PRPF40A (BioGRID) [PMID 33961781]; PRPS1 (BioGRID) [PMID 33961781]; PRPSAP1 (IntAct/BioGRID) [PMID 30833792]; PRRC2C (IntAct/BioGRID) [PMID 30833792]; PTBP1 (IntAct/BioGRID) [PMID 30833792]; PUM3 (IntAct/BioGRID) [PMID 30833792]; RACGAP1 (IntAct/BioGRID) [PMID 30833792]; RBM17 (IntAct/BioGRID) [PMID 30833792]; RBM3 (IntAct/BioGRID) [PMID 30833792]; RECQL (IntAct/BioGRID) [PMID 30833792]; REPS1 (IntAct/BioGRID) [PMID 30833792]; RPA2 (IntAct/BioGRID) [PMID 30833792]; RPF2 (IntAct/BioGRID) [PMID 30833792]; RPS26 (IntAct/BioGRID) [PMID 30833792]; RTRAF (IntAct/BioGRID) [PMID 30833792]; SCRIB (IntAct/BioGRID) [PMID 30833792]; SERBP1 (IntAct/BioGRID) [PMID 30833792]; SFPQ (IntAct/BioGRID) [PMID 30833792]; SH3BGRL2 (IntAct/BioGRID) [PMID 30833792]; SMCHD1 (BioGRID) [PMID 33961781]; SND1 (IntAct/BioGRID) [PMID 30833792]; SPTBN1 (IntAct/BioGRID) [PMID 30833792]; SRPK2 (IntAct/BioGRID) [PMID 23602568]; SSRP1 (IntAct/BioGRID) [PMID 30833792]; SYNCRIP (IntAct/BioGRID) [PMID 30833792].
MAB21L2 interacts with TBX5 (BioGRID) [PMID 35182466]; TFIP11 (IntAct/BioGRID) [PMID 32296183]; TJP1 (BioGRID) [PMID 33961781]; TMPO (IntAct/BioGRID) [PMID 30833792, 33961781]; TOM1 (IntAct/BioGRID) [PMID 30833792]; TSHZ3 (BioGRID) [PMID 33961781]; UACA (IntAct/BioGRID) [PMID 30833792]; UBAP2L (IntAct/BioGRID) [PMID 30833792]; UBTF (BioGRID) [PMID 33961781]; USP10 (IntAct/BioGRID) [PMID 30833792]; WBP11 (BioGRID) [PMID 33961781]; WDR1 (IntAct/BioGRID) [PMID 30833792]; XRCC1 (IntAct/BioGRID) [PMID 30833792]; YTHDC2 (IntAct/BioGRID) [PMID 30833792]; YWHAG (IntAct/BioGRID) [PMID 30833792]; YWHAQ (IntAct/BioGRID) [PMID 30833792]; ZGPAT (BioGRID) [PMID 33961781].